Term: androgenic alopecia
Species: Homo sapiens
Database: DISEASES (Jensen lab), knowledge channel; confidence from 1 to 5
Description: An alopecia that is characterized by M-shaped hair line recession and thinning of hair at the crown of the head in males.
Identifier: DOID:0050801
Synonyms: alopecia androgenetica, male pattern baldness; androgenetic alopecia
Parent terms: is a alopecia

Genes annotated directly (1):
- AR (androgen receptor): confidence 5, MedlinePlus
